TBP (TATA-box binding protein)
Homo sapiens, ChEA3, ReMap ChIP-seq library

Content: genes near the strongest ChIP-seq peaks of the factor, merged over experiments

Putative targets (1454):
TRIM7, LINC01962, H2AC7, H2BC7, H3C4, H4C5, TLCD1, NEK8, H4C4, PER1, SNORD4B, SNORD42A, SNORD4A, H2BC8, H2AC8, TRIM41, MIR4638, SNORD42B, RPL23A, MIR6883, VAMP2, RAB34, BORCS6, AURKB, HMGN4,
H3C6, TMEM107, SNORD118, H3C10, H2AC13, H2BC13, MIDN, LINC00324, OR6S1, CIRBP, H2AC14, H2BC14, TRAF4, MALAT1, H4C11, IER2, STX10, HES7, PROCA1, H1-3, H4C8, CIRBP-AS1, H4C12, ATP5F1D, ZNF213-AS1,
PPP1R14B, H2BC6, UBC, MIR3143, H2AC12, H2BC12, MIR5188, FKBP2, PLCB3, H3C2, H4C2, H2AC4, H4C6, FOSB, H2BC15, FAM174C, ALOXE3, H2AC15, ACTB, KDM6B, JUNB, CLDN9, TMEM88, CBARP, ID1,
CREB3L4, ZNF213, SLC39A1, ERCC1, H4C1, H4C9, MIR6737, MIR5684, RNU6-471P, TNFRSF12A, HEXIM1, CYB5D1, RNU6-384P, H3C1, MIR3193, H4C7, CLDN6, H2BC10, H2BC3, H3C8, H3C7, SNORD96A, RHOF, MLLT10, H3C3,
VEGFB, H2BC9, LINC01089, JTB, GPR137, SKIDA1, CRTC2, PNPLA2, SETD1B, SERTAD3, SNORD95, SERTAD1, H2AC11, CKS1B, SHC1, H2BC11, HCG11, PRDX2, MIR4258, IRF2BP2, PFN1, THOC6, HCFC1R1, H1-1, SNORA52,
ENO3, BHLHE40-AS1, PPM1N, OR1F1, PIDD1, RPLP2, HEXIM2, BHLHE40, H1-5, H2BC5, SPAG7, DNAJC4, H2AC16, H2AX, CRACR2B, FLAD1, DLGAP1-AS2, H3C11, MIR4530, C2CD2L, HM13-AS1, HNRNPF, ZFP36, GREP1, H4C13,
CCDC9, MIR23A, PLEKHG2, MIR27A, MIR24-2, MIR6864, MIR6088, NQO2, LINC01011, DDA1, MIR6865, H1-4, FIBP, CCDC85B, LINC01556, ABHD8, RNASEH2A, SNORD3J, RACK1, NANOS3, PLCD3, RNU6-927P, RNU6-502P, RNASE11, ACBD4,
HYAL2, ZNF580, ZNF581, RAB13, BBC3, CCDC106, TRPT1, HMBS, TNRC18, TUSC2, H3C12, H2AC17, GSK3A, H2BC17, RTN2, NUDT22, CD151, CTSW, ZNF784, RNU7-1, NR1D1, PYGO2, DLGAP1-AS1, PTPN6, PRCC,
MRPL53, WBP2, USP5, UQCC3, CDCA3, C12orf57, LBHD1, SNORA57, CSKMT, C11orf98, ELP5, CTDNEP1, KLF16, DPAGT1, ERF, H1-2, ZNF48, LENEP, MOGS, ESYT1, DDIT4, ZC3H10, GABARAP, TTC31, EFEMP2,
NEAT1, RNASE4, EFNA2, TPI1, CCDC142, ANG, ZNF692, MRPL24, FOSL1, DDIT4-AS1, PKMYT1, PRSS16, BAD, BAHCC1, ZFP36L1, HYAL1, RPL41, UPK2, SEPTIN1, BCL9L, MYL6B, SDF2L1, TRIM27, SLC25A11, MKNK2,
PHF23, MRPL34, RNU7-26P, MIR3190, TRIM47, RNF167, MIR4740, MIR3188, DENND4B, MSL1, MIR301B, MIR130B, CLDN7, JUND, RASSF1-AS1, BCOR, SOX12, HYAL3, NAA80, UBXN1, ZNF672, MATCAP1, HSPA1B, LINC01816, BABAM1,
SLC25A22, POM121L2, HSPA1A, ABT1, FTH1, PIEZO1, MYL6, HES1, WBP1, HSP90AB1, APOLD1, REXO1, INTS5, HSPA1L, MIR4492, NR2F6, LINC01012, RPS27, UBE2M, MZF1-AS1, CHMP2A, PFAS, PANO1, EIF5A, LRRC23,
SLC2A4, CFL1, CDKN1B, CTC1, CNPY4, TAF6, PLP2, PCBP1-AS1, MYL11, ZNF865, ESRRA, ZMYND8, GANAB, NOL3, GPS2, PTMA, MIR6807, MIR1915HG, TBC1D10B, CUEDC2, ATXN7L3, PRR34, ZBTB7B, ZNF205, MIRLET7BHG,
TRIM28, RN7SL2, ANO8, ISG15, PRR34-AS1, PRX, INO80B-WBP1, ANKLE1, GTPBP3, INO80B, RNU6-930P, USHBP1, HRC, RN7SL525P, HES4, PSD, EXOC3L1, MBLAC1, MIR200CHG, RASSF1, MIR1915, ID3, MCM7, AP4M1, IGFLR1,
ZMYND10-AS1, KCNK4, PSENEN, U2AF2, CCDC116, MIR6782, CATSPERZ, MAGIX, MIR200C, CDT1, U2AF1L4, TRMT112, PRDX5, ANXA2R, FAM174B, SERPINB6, RN7SL688P, FTL, PBXIP1, ISG20L2, BICDL2, MIR612, PRICKLE3, IFRD2, FIZ1,
MIR141, BTBD19, DYNLT4, TUT1, YBX2, METTL25B, EEF1G, PPOX, E2F4, MIR146B, DVL2, USP21, LAMA5, NRSN2, TRIB3, MIR3189, NRSN2-AS1, FBXL15, PIH1D1, ALDH16A1, CIC, ZNF771, VASP, SLC16A3, MUS81,
LIN37, SNHG32, SPEN, TRIP10, INAFM1, GPR108, HCG14, EFNA1, ZNF524, LRRC25, HSF4, YDJC, MIR1244-1, MIR6791, ZBTB45, MTA2, LSM4, SNORD48, PSME1, TM7SF2, PLK3, ZNHIT2, SLC50A1, RASIP1, MDP1,
LBX2-AS1, UNC13D, CTF1, MIR106B, EMC9, MIR93, MIR25, BCL7C, TRPM4, STK40, CHMP4A, FITM1, STUB1, LSM2, MIR762, LBX2, CTDSP1, ATN1, JMJD8, NRL, MIR6747, H2AC6, JADE2, FLT3LG, MILIP,
MAFG, H2BC4, MIR4647, PPFIA3, LRRN4CL, MIR7703, DCAF11, GNB3, C19orf73, FAAP20, ROM1, DBP, EML3, B4GALT3, LASP1, WDR74, RNU2-2, COPS6, MRPL49, SNORD52, WDR24, FAU, TRIM8, RN7SL215P, ZNF526,
MAZ, POLR2L, NEURL4, RPL13A, SIRT7, PRRT2, MED29, DEDD2, SCARNA12, RHBDL1, HSPB1, RNF31, PAF1, RPS21, TCEA2, CCDC57, TMEM179B, RNY4, SOX18, TSPAN4, MTX1, PSME2, HSD17B1, HJV, THBS3,
TRADD, FSCN1, GDF15, UFC1, RAD23A, RN7SL471P, AHNAK, STX5, UNC45A, MIR181C, LINC00899, TAF6L, MPV17L2, FASTK, HM13, FBXL8, SNORD32A, PCBP1, MAN2A2, MIR181D, RN7SL473P, OR2V2, MIR4257, PAGR1, MIR6748,
MIR92B, NFE2, SCYL1, COPZ1, TMUB1, ETFB, ENTPD2, RHOT2, TBL3, RNU2-4P, MIR26B, SNORD33, UBTF, TMEM223, IZUMO1, MGAT4B, SNORD34, MIR6514, RN7SL600P, DPM3, SNORD35A, RNF151, MRGBP, DUSP1, CEND1,
RPS2, SNHG9, SNORA78, VPS11, LINC00910, PCYT2, MIR6515, CALR, REX1BD, RPL18, B3GAT3, ADAMTSL4, SQSTM1, SPHK2, PPIL2, BAX, LINC01977, IQCN, MZF1, APRT, ZMYND10, TMUB2, MIR497HG, MIR1908, AGAP3,
ASB16-AS1, ELMO3, MIR497, MIR195, HDGF, COASY, SLC35B2, POLR2G, RNY3, EEF2K, FOSL2, BCL6B, NEDD8-MDP1, BEST2, BACC1, CLDND2, SLC17A7, GMPR2, NEDD8, MIR6787, RNF208, MUC1, MIR5787, LINC00963, RPL10,
FLYWCH2, SNORA64, RNU5E-6P, ZNF512B, SPSB2, PCGF1, CYSRT1, SNORA70, CHTOP, CCDC88B, MT-ND4, ZNF775, HINFP, HSPA6, HDDC3, MT-TH, SNORA10, MT-ND4L, MT-TS2, FBXL19, PYCR1, MT-TR, MT-TL2, SLC29A1, MT-ND5,
LAMTOR4, MT-ND3, MT-TG, S100A13, GNAI2, PA2G4, FBXL19-AS1, NPDC1, RPS11, OGFR, CBX8, SPATA2L, SPESP1, MT-CO3, NAB2, NOXO1, GFER, PHB2, MIR6875, ADAMTSL4-AS1, KMT2B, OGFR-AS1, PPP1R3E, EMD, EMG1,
TRIP6, MT-ATP6, FARSA, ABHD17A, C3, MT-ATP8, MT-TK, OCEL1, TSSK4, S100A1, RNF181, VAMP5, NXF1, RN7SL3, ANXA9, MIR7155, CHD2, RNASEK-C17orf49, AGRN, CARS2, DHRS3, ING1, NEMP1, ZNF3, MT-CO2,
MT-TD, MT-TS1, RNF224, RN7SL541P, MIR4736, NPB, RNASEK, REPIN1, FBXL16, CDK5, CDKN2C, ALOX12-AS1, BCL2L2-PABPN1, GP1BA, SRRT, SFXN3, MNT, PDZD7, SNORD35B, SH3BP5L, GADD45GIP1, LSM10, LINC02288, GIPR, ANP32A,
NAGLU, KAZALD1, SNORD22, MIR328, RPL23, SLC34A3, PIM2, CHASERR, NACC1, IL17RC, MT-CO1, MT-TY, FAF1, LINC00184, LIN7B, MT-TC, MT-ND6, MT-TN, MVP, NEMF, MIR3124, THAP11, MT-TE, MT-CYB, MT-TA,
SLC4A2, MYADML2, MT-TW, IRF2BP1, TBC1D17, RNU6-1238P, RNU6-118P, SNORD30, FOXO3, LINC01836, IRF2BPL, TMEM134, NDUFB10, RPS16, MIR642A, UCKL1, ZNF184, HSPB6, PAQR4, PROSER3, RNU6-882P, TRIM52, BTBD2, C10orf95-AS1, MINDY1,
BEST1, PRUNE1, PRR14, TRIM52-AS1, ZNF487, SUPT5H, NKG7, ZNF789, WDR90, MAMSTR, SNORD28, SYNGR3, TUBB4B, NUTF2, MT-ND2, CDC34, TRMT1, MT-TM, MT-TQ, TRIR, SAPCD2, HMGA1, MIR3175, SNORA21, MT-TI,
MLX, SNORD27, GET3, RNU6-481P, HOMEZ, PIM3, TBC1D10C, RNY1, MIR4754, ACAP1, NDUFS2, RPS5, SNORD26, MCL1, ALYREF, SSBP4, ZCCHC3, SNORD25, SACK1E, PNKP, SNHG1, ZBTB3, FARSA-AS1, IFI30, AKT1S1,
SLC3A2, GHET1, UBA52, LINC01623, USP39, CENPT, MT-TT, BCL2L2, MIR6751, ANAPC11, CYB561D2, MPDU1, MAF1, BCKDK, MT-ND1, VTRNA1-1, RN7SL262P, MT-TP, ZNF629, MT-TL1, LINC02323, CDHR2, SAE1, TMEM150A, ARHGDIA,
SLC35A2, ABCB6, ZNF837, METRN, RAB3A, MDM4, MIR4309, TNPO2, ZC3H4, PTBP1, HCG15, RPL3L, CD68, ADAMTS4, TOR4A, MIR4658, NPRL2, SREBF1, SUPT4H1, CERS2, SMARCC2, IGF2BP3, FLNA, C10orf95, ENO2,
SLC38A2, C11orf68, NDOR1, RNF44, TMEM203, MYMX, RN7SL513P, SNORA67, DRAP1, ICAM5, ARMC7, PLEKHH3, CAMTA2, VPS9D1-AS1, MIR6821, LSMEM2, MIR6835, YWHAZ, SNORD10, P4HB, TPGS1, SNORA21B, ZBTB6, ZNF394, ZBTB35,
FOS, RN7SL836P, ISOC2, SAMD10, SEMA3B-AS1, RTKN, SEMA3B, GLB1L, STK16, AIP, CBX4, SNORA48, TRAPPC14, MIR150, RNU5A-1, JUP, CYC1, RNU6-950P, TPRN, FLYWCH1, EML2, CA11, ANTKMT, RNU6-1137P, RN7SL619P,
MT-RNR2, FAM3A, MT-TV, SETD5, SYP-AS1, CEBPB, ACTG1, EIF4A1, MIR142, BLVRB, MIR6872, WDR97, TLX2, TUBA4B, NOTUM, QPCTL, SNRPD2, VKORC1, PRMT1, PTOV1-AS2, THUMPD3-AS1, SNX33, FERMT3, IRF3, RNVU1-6,
SHARPIN, ZNF689, HIVEP1, PGPEP1, COL9A3, CEBPB-AS1, CRELD1, RIN1, VTRNA1-2, ZFTRAF1, ABHD14A-ACY1, BCL2L12, PIK3C2B, CLIC1, RNF225, PARP16, PCBP4, MMP25, PRPF6, ICAM4, UCKL1-AS1, MSH5, CDC25B, CENPB, KIFC2,
SLC16A13, FUT1, ZNF688, MSH5-SAPCD1, SLC27A5, ZNF764, FBRS, ANKZF1, LINC01719, ATG9A, SPTBN4, TFAP4, MT-RNR1, LMNA, PIGO, LINC01273, GZMM, IMP3, MT-TF, MAP2K7, FGF21, RAB4B, RAB4B-EGLN2, YWHAG, BEST4,
MDC1, CARNS1, AJUBA, SYVN1, EML2-AS1, FADS1, TONSL, PPP1R13L, TUBB, KLF9, TRAPPC3, POLR1G, TM9SF1, ATP6V0C, CIMIP2A, ZFP36L2, CAPNS1, MIR324, MAP7D1, BRMS1, CLCF1, RN7SL391P, PPP1CA, RNU4-27P, MIF4GD,
SPEF1, ATP5MF, SYP, MEX3A, SOX15, MIR4519, KRTCAP2, ATP5MF-PTCD1, GNG3, PTCD1, FRMD8, ZNF628, UAP1L1, MIR762HG, TRIM46, ABHD14A, ZSCAN10, ZKSCAN5, ZBTB26, KAT8, STOML2, RPS6KB2, RNA5SP383, MIR21, LTBR,
BCL3, TRIB1, MRPL58, LINC01126, BSG, AMDHD2, WEE1, LINC02560, ACTMAP, TNFRSF1A, RNU6-362P, TRIM65, DDAH2, B4GAT1, LINC01843, ASIC3, TECR, UFSP1, PTMS, CNTNAP1, MIR3619, GPAA1, PACSIN3, PTPRCAP, KCTD2,
EPHA2, FBXL18, TYMP, NR4A2, SNORA80C, ZMAT2, CA14, S100A14, SNRPA, PHF13, ACY1, VARS1, ZNF584, ABHD14B, GPX4, RPS6KB2-AS1, SLC16A5, GALT, MINCR, HNRNPA1, ACTRT3, SIGMAR1, MBD6, MIR330, CBX5,
TONSL-AS1, SH2D3A, DDIT3, P3H3, TSPOAP1, DAND5, NELFB, PDXP, CORO1B, MIR6847, CIMAP1B, ARAP1, ARL4D, STARD10, SKI, ARMC5, LINC02453, TAFAZZIN, ZNRD2, ZNRD2-DT, RN7SL684P, SLC25A25-AS1, RN7SL126P, STPG3, MIR5695,
MAP3K8, TGFB1I1, STPG3-AS1, TERC, MIA, MIA-RAB4B, DIDO1, NAPSA, LINC01220, MIR6893, GID8, MIR1229, ICAM1, PPP1R18, BSCL2, POLR2E, EXOSC4, TINF2, GBA1, ASPSCR1, ARPC5L, RPL35, IPO4, SCO2, RPL27,
TGFBR3L, FSCN2, FAM89B, KLHL21, SCARB1, MYNN, SYCE2, TMEM105, DNASE1L1, MIR4749, MIR639, STAT5A, KDELR1, ORAI3, DNAJB1, RNU5B-1, FUT7, GRIN2D, KXD1, MLF2, SNORD41, FOXA3, NRM, SNUPN, LTBP3,
SLC12A9-AS1, MIR616, SLC25A19, IRF9, TTC9C, ARID1A, FRAT1, IL17RE, B3GNT9, S100A16, HYOU1, LINC00482, EMILIN1, CCR10, SLC25A45, PRSS53, FCGRT, HNRNPUL2-BSCL2, ZGLP1, C5AR1, HNRNPUL2, DEDD, TIMM17B, CASC3, SMIM29,
IL11RA, IFI35, GPR152, FBXW9, SYMPK, PQBP1, PABPN1, CRABP2, ARID1B, E4F1, CABP4, NEURL2, CTDSP2, RN7SL385P, NFKBIE, ST6GALNAC4, RN7SL685P, MIR4750, LRRC45, DOT1L, AP3D1, ZNF358, RNU6-450P, CCDC51, OST4,
TMA7, ADM, CD248, CTSA, SCNN1A, TMEM143, EHBP1L1, MIR6752, ZNF276, MIR4466, ATRIP, SYNGR4, SNAPC2, RC3H2, SNORA24B, FOXH1, LINC02166, CENPX, MDC1-AS1, SIAH2-AS1, C1orf54, MCOLN1, SLC68A1, MIR4645, KHK,
NDUFS8, CATSPERH, NRARP, ZNF696, DLG4, VPS51, LGALS1, BICRAL, VPS28, MIR425, ARF6, GEMIN7, H1-6, NDUFAF3, MARK4, PTGES2, YIF1A, GPT, MIR191, PTGES2-DT, VPS9D1, SLC33A2, CREB3, FDX2, SPACA4,
TLN1, QARS, JADE1, FANCG, C20orf96, MIR6853, ZFAND2B, SETD1A, PPP1R16A, FES, MEF2D, APH1A, CFAP119, MIR6721, TBCC, C2orf68, PTOV1-AS1, PERM1, MIR5088, GALE, SIAH2, ABCA2, ZNF296, SPATA25, AGPAT1,
IL40, ATP5PD, KLF6, HAGHL, NES, VAMP8, CCDC78, GGCX, VEGFA, SERPINH1, CHD3, PDE4A, LINC01970, DALRD3, RN7SL573P, ZNF598, MIR6890, NPW, FSTL3, RNF5, TMEM151A, KCTD11, LINC01730, TENT5B, MIR4692,
IER3, MCRIP2, MIR148B, EGFL8, LAMA5-AS1, SNAPIN, KREMEN2, LTBP4, GATD1, ENTREP3, MAN1B1-DT, SLC11A1, RNF40, IER3-AS1, MIR7113, PPP1R35, H4C3, TEDC1, MRPL40, FLOT1, MAN1B1, ZNF785, LZTS2, TUFM, HARS1,
LINC01703, SIN3A, TMC6, PTOV1, SH2B1, VMA22, DLL4, NAA38, IMP4, LINC01431, METTL26, PXN-AS1, RPLP0, TSPOAP1-AS1, MIR1469, SLC61A1, NAIF1, SLC25A25, SP1, ZNF646, FRAT2, QRICH1, CRIP1, HARS2, ZNF668,
LINC02908, TMPO, ZSWIM1, MIR4691, ODAD1, TMC8, PDLIM7, SH2D6, AMPD3, MGRN1, CAPG, SENP3-EIF4A1, MIR6745, SPG7, DDRGK1, MIR6833, MIR4721, RAC3, GLI4, RARG, ANKRD11, SIX5, HIRA, SCAMP3, CDC37,
FBXL9P, CNN2, MYL12A, TMEM208, ATF4, ST6GALNAC6, KCNN4, RGL2, ZNF414, H2AC21, RNU2-62P, BOLA1, EMP3, LINC01391, CFLAR, TXNIP, GBA2, USP3, CEMP1, KIF22, RGP1, ZNF747, LYPLA2, REC8, PPRC1,
LRRC8E, CS, MIR1282, ADISSP, SBF2, H2AC20, ACP2, KLHDC7B, MRFAP1L1, CD2BP2, JOSD1, C22orf39, CHCHD1, GPR19, SENP3, MARCHF9, MIR3178, RAB1B, SWSAP1, PLTP, CDK4, DM1-AS, ABALON, MEIS2, CRAT,
H2BC21, CNIH2, PTPA, UBALD1, SATB2-AS1, VTRNA1-3, CNPPD1, TMPO-AS1, GAPLINC, ATG16L2, DPM2, PTPN18, PGP, H3-3A, PPP4C, ABCA7, PKLR, ITPA, FDPS, MIR4745, RNPEPL1, SERINC4, SDC4, PTP4A2, NR1H3,
ANKMY1, PIP5KL1, HYPK, NT5C
